GO term: regulation of cell-substrate junction organization
Species: Danio rerio
Database: Gene Ontology annotations
Description: Any process that modulates the frequency, rate or extent of cell-substrate junction organization.
Identifier: GO:0150116
Parent terms: is a regulation of cellular component organization
Regulates: regulates cell-substrate junction organization
Child terms with annotated genes: regulation of cell-substrate junction assembly (5); positive regulation of cell-substrate junction organization (2)
Aspect: biological process
Evidence codes: IEA electronic annotation

Genes annotated directly (1):
- lamtor2 (late endosomal/lysosomal adaptor, MAPK and MTOR activator 2): involved in, IEA

Further genes annotated to more specific terms (5):
- ek1 (eph-like kinase 1)
- efna5b (ephrin A5b)
- dusp3a (dual specificity phosphatase 3a)
- vegfaa (vascular endothelial growth factor Aa)
- cfap77 (cilia and flagella associated protein 77)
